GO term: negative regulation of division septum assembly
Species: Candida albicans SC5314
Database: Gene Ontology annotations
Description: Any process that decreases the frequency, rate or extent of division septum formation. division septum formation is he assembly and arrangement of a septum that spans the plasma membrane interface between progeny cells following cytokinesis.
Identifier: GO:0010974
Synonyms: negative regulation of division septum formation
Parent terms: is a regulation of division septum assembly; is a negative regulation of cell septum assembly
Regulates: negatively regulates division septum assembly
Child terms with annotated genes: negative regulation of mitotic division septum assembly (1)
Aspect: biological process
Evidence codes: IEA electronic annotation

Genes annotated directly (1):
- BUB2 (Bub2p): acts upstream of or within, IEA

Further genes annotated to more specific terms (1):
CDC28
